microRNA set: interleukin-7 receptor binding (GO:0005139)
Species: Homo sapiens
Database: miEAA, GO Annotations indirect mature

microRNAs (15):
hsa-miR-1266-5p, hsa-miR-211-3p, hsa-miR-299-5p, hsa-miR-335-5p, hsa-miR-3943, hsa-miR-4270, hsa-miR-4323, hsa-miR-4441, hsa-miR-4518, hsa-miR-5699-5p, hsa-miR-652-5p, hsa-miR-6732-3p, hsa-miR-6754-5p, hsa-miR-6769a-3p, hsa-miR-6793-3p
